Natural killer progenitor cell, Bone marrow
Mus musculus, CellMarker 2.0

Papers: Single-cell transcriptome reveals the novel role of T-bet in suppressing the immature NK gene signature. eLife 2020 (PMID 32406817)
Tissue: Bone marrow
Condition: normal

Marker genes (1):
- Il2rb (interleukin 2 receptor, beta chain): reported as CD122; experiment (PMID 32406817)
